Gene list: Maternal Hyperglycemia
Species: Homo sapiens
Database: Harmonizome dataset DisGeNET Gene-Disease Associations
Link: https://www.disgenet.org/browser/0/1/0/C4020778
Set type: disease
Association: gene-disease associations curated from genetic association studies
Measurement: genetic association by data aggregation from genome-wide association and other genetic association studies

Genes (8):
- SLC2A1 (solute carrier family 2 member 1)
- NOTCH1 (notch receptor 1)
- MYD88 (MYD88 innate immune signal transduction adaptor)
- GCK (glucokinase)
- LEP (leptin)
- TLR4 (toll like receptor 4)
- NOS2 (nitric oxide synthase 2)
- BAAT (bile acid-CoA:amino acid N-acyltransferase)
